Organism: Escherichia coli K-12
Source: Gene Ontology annotations
Aspect: molecular function
Evidence codes: EXP inferred from experiment; IBA biological aspect of ancestor; IDA direct assay; IEA electronic annotation; IMP mutant phenotype

Genes annotated directly (4):
- sucC (succinyl-CoA synthetase subunit beta): enables, EXP PMID:10353839; IMP PMID:3543212; EXP PMID:7040388; IEA; 1 more
- yahF (putative acyl-CoA synthetase YahF): enables, IBA
- sucD (succinyl-CoA synthetase subunit alpha): enables, EXP PMID:10353839; IEA; IBA
- AllF: enables, IBA

Complexes and other annotated entities (1):
- Succinyl-CoA synthetase: enables, IDA PMID:10353839

GO term: succinate-CoA ligase (ADP-forming) activity
Catalysis of the reaction: ATP + succinate + CoA = ADP + succinyl-CoA + phosphate.
Identifier: GO:0004775
Parent terms: is a succinate-CoA ligase activity
